Organism: Drosophila melanogaster
Source: FlyEnrichr library GO Biological Process 2018
Set type: genes annotated to a Gene Ontology biological process

Genes (34):
- ana2 (anastral spindle 2)
- aPKC (atypical protein kinase C)
- baz (bazooka)
- Cdk1 (Cyclin-dependent kinase 1)
- Cep135 (Centrosomal protein 135kDa)
- CG43324 (uncharacterized protein)
- clu (clueless)
- cnn (centrosomin)
- CycA (Cyclin A)
- eas (easily shocked)
- esg (escargot)
- flfl (falafel)
- Galphai (G protein alpha subunit i)
- Gbeta13F (G protein beta subunit 13F)
- Ggamma1 (G protein gamma subunit 1)
- insc (inscuteable)
- jar (jaguar)
- l(2)gl (lethal (2) giant larvae)
- Lkb1 (Lkb1 kinase)
- loco (locomotion defects)
- mira (miranda)
- mts (microtubule star)
- mud (mushroom body defect)
- numb (numb)
- par-6 (par-6)
- pins (partner of inscuteable)
- pon (partner of numb)
- pros (prospero)
- ric8a (ric8a)
- sna (snail)
- stau (staufen)
- tll (tailless)
- wake (wide awake)
- wor (worniu)

Set: neuroblast division (GO:0055057)
